# PMC2805044__F1

Organism: Homo sapiens
Source: Harmonizome dataset PFOCR Pathway Figure Associations 2024
Set type: pathway
Association: protein-pathway associations extracted from figures in published literature
Measurement: association by literature curation

The Akt/mTOR pathway in tobacco-carcinogen induced lung tumorigenesis (Pathway Figure Optical Character Recognition, )

Genes (7):
BAD, KRAS, PI3, PTEN, RHEB, TSC1, TSC2

Study: PMC2805044
Link: https://pfocr.wikipathways.org/figures/PMC2805044__F1.html
